Disease: combined oxidative phosphorylation deficiency 7
Species: Homo sapiens
Database: Rat Genome Database disease ontology annotations
Description: A combined oxidative phosphorylation deficiency that has material basis in homozygous or compound heterozygous mutation in C12orf65 on chromosome 12q24.31.
Identifier: DOID:0111487
Synonyms: COMBINED OXIDATIVE PHOSPHORYLATION DEFECT TYPE 7; COXPD7; severe C12ORF65-related combined oxidative phosphorylation defect; severe C12ORF65-related COXPD
Parent terms: is a autosomal recessive disease; is a combined oxidative phosphorylation deficiency; is a mitochondrial encephalomyopathy
Evidence codes: IAGP association of genotype and phenotype

Genes annotated directly (1):
- MTRFR (mitochondrial translation release factor in rescue): IAGP from ClinVar; IAGP from OMIM; IAGP from ClinVar PMID:20598281; 5 more
